TG(18:3(6Z,9Z,12Z)/22:6(4Z,7Z,10Z,13Z,16Z,19Z)/22:6(4Z,7Z,10Z,13Z,16Z,19Z))
Homo sapiens, Harmonizome dataset HMDB Metabolites of Enzymes

Link: http://www.hmdb.ca/metabolites/HMDB53249
Set type: metabolite
Association: protein-metabolite associations by manual literature curation
Measurement: association by literature curation

Genes (34):
- MGLL (monoglyceride lipase)
- SLC27A1 (solute carrier family 27 member 1)
- LPL (lipoprotein lipase)
- DGAT2 (diacylglycerol O-acyltransferase 2)
- APOB (apolipoprotein B)
- MOGAT1 (monoacylglycerol O-acyltransferase 1)
- LIPG (lipase G, endothelial type)
- PLB1 (phospholipase B1)
- LIPE (lipase E, hormone sensitive type)
- MTTP (microsomal triglyceride transfer protein)
- MOGAT2 (monoacylglycerol O-acyltransferase 2)
- APOE (apolipoprotein E)
- CPT1A (carnitine palmitoyltransferase 1A)
- APOA4 (apolipoprotein A4)
- P4HB (prolyl 4-hydroxylase subunit beta)
- MOGAT3 (monoacylglycerol O-acyltransferase 3)
- APOA5 (apolipoprotein A5)
- PNPLA4 (patatin like domain 4, phospholipase and triacylglycerol lipase)
- PNLIPRP1 (pancreatic lipase related protein 1)
- LIPC (lipase C, hepatic type)
- LIPA (lipase A, lysosomal acid type)
- PNLIP (pancreatic lipase)
- LIPF (lipase F, gastric type)
- CPT2 (carnitine palmitoyltransferase 2)
- APOA1 (apolipoprotein A1)
- DGAT1 (diacylglycerol O-acyltransferase 1)
- CD36 (CD36 molecule (CD36 blood group))
- APOC3 (apolipoprotein C3)
- PNPLA3 (patatin like domain 3, 1-acylglycerol-3-phosphate O-acyltransferase)
- CPT1B (carnitine palmitoyltransferase 1B)
- CES1 (carboxylesterase 1)
- CEL (carboxyl ester lipase)
- CETP (cholesteryl ester transfer protein)
- PNLIPRP2 (pancreatic lipase related protein 2 (gene/pseudogene))
